PTPRU
Homo sapiens, Harmonizome dataset DEPOD Substrates of Phosphatases

protein tyrosine phosphatase, receptor type, U. The protein encoded by this gene is a member of the protein tyrosine phosphatase (PTP) family. PTPs are known to be signaling molecules that regulate a variety of cellular processes including cell growth, differentiation, mitotic cycle, and oncogenic transformation. This PTP possesses an extracellular region, a single transmembrane region, and two tandem intracellular catalytic domains, and thus represents a receptor-type PTP. The extracellular region contains a meprin-A5 antigen-PTP (MAM) domain, Ig-like and fibronectin type III-like repeats. This PTP was thought to play roles in cell-cell recognition and adhesion. Studies of the similar gene in mice suggested the role of this PTP in early neural development. The expression of this gene was reported to be regulated by phorbol myristate acetate (PMA) or calcium ionophore in Jurkat T lymphoma cells. Alternatively spliced transcript variants have been reported. [provided by RefSeq, Aug 2010] (NCBI Entrez Gene Database, 10076)

Link: http://www.koehn.embl.de/depod/showp.php?gene=PTPRU
Set type: phosphatase
Association: substrate-phosphatase associations from curation of literature and protein informatics databases
Measurement: association by data aggregation

Genes (2):
- CTNNB1 (catenin beta 1)
- EGFR (epidermal growth factor receptor)
